GO term: glycerone-phosphate O-acyltransferase activity
Species: Xenopus tropicalis
Database: Gene Ontology annotations
Description: Catalysis of the reaction: acyl-CoA + glycerone phosphate = 1-acylglycerone 3-phosphate + CoA.
Identifier: GO:0016287
Parent terms: is a O-acetyltransferase activity
Aspect: molecular function
Evidence codes: IBA biological aspect of ancestor; IEA electronic annotation

Genes annotated directly (2):
- gnpat (glyceronephosphate O-acyltransferase): enables, IEA; IBA
- LOC100494829 (dihydroxyacetone phosphate acyltransferase): enables, IBA
